# Adult Rickets

Organism: Homo sapiens
Source: Harmonizome dataset DisGeNET Gene-Disease Associations
Set type: disease
Association: gene-disease associations curated from genetic association studies
Measurement: genetic association by data aggregation from genome-wide association and other genetic association studies

Genes (46):
- CYP24A1 (cytochrome P450 family 24 subfamily A member 1)
- CLCN5 (Cl-/H+ antiporter 5)
- SST (somatostatin)
- SPP1 (secreted phosphoprotein 1)
- IGSF3 (immunoglobulin superfamily member 3)
- PSAT1 (phosphoserine aminotransferase 1)
- ADAMTS2 (ADAM metallopeptidase with thrombospondin type 1 motif 2)
- SLC16A1 (solute carrier family 16 member 1)
- PHGDH (phosphoglycerate dehydrogenase)
- TGFB1 (transforming growth factor beta 1)
- FAM20C (FAM20C golgi associated secretory pathway kinase)
- MEPE (matrix extracellular phosphoglycoprotein)
- SLC4A1 (solute carrier family 4 member 1 (Diego blood group))
- DMP1 (dentin matrix acidic phosphoprotein 1)
- FGFR1 (fibroblast growth factor receptor 1)
- ANTXR2 (ANTXR cell adhesion molecule 2)
- AP2S1 (adaptor related protein complex 2 subunit sigma 1)
- ATP7B (ATPase copper transporting beta)
- RHBDF2 (rhomboid 5 homolog 2)
- AVPR2 (arginine vasopressin receptor 2)
- MCAT (malonyl-CoA-acyl carrier protein transacylase)
- LRP2 (LDL receptor related protein 2)
- ATP7A (ATPase copper transporting alpha)
- SFRP4 (secreted frizzled related protein 4)
- SLC34A3 (solute carrier family 34 member 3)
- MCPH1 (microcephalin 1)
- OCRL (OCRL inositol polyphosphate-5-phosphatase)
- CYP2R1 (cytochrome P450 family 2 subfamily R member 1)
- FGF23 (fibroblast growth factor 23)
- PHOSPHO1 (phosphoethanolamine/phosphocholine phosphatase 1)
- RAPGEF5 (Rap guanine nucleotide exchange factor 5)
- RGN (regucalcin)
- NR1I2 (nuclear receptor subfamily 1 group I member 2)
- FGF7 (fibroblast growth factor 7)
- ALPL (alkaline phosphatase, biomineralization associated)
- SLC2A2 (solute carrier family 2 member 2)
- VDR (vitamin D receptor)
- CYP27B1 (cytochrome P450 family 27 subfamily B member 1)
- PTH (parathyroid hormone)
- ENPP1 (ectonucleotide pyrophosphatase/phosphodiesterase 1)
- BGLAP (bone gamma-carboxyglutamate protein)
- TNFSF11 (TNF superfamily member 11)
- GNAS (GNAS complex locus)
- PHEX (phosphate regulating endopeptidase X-linked)
- CEACAM1 (CEA cell adhesion molecule 1)
- SOST (sclerostin)

Link: https://www.disgenet.org/browser/0/1/0/C3887650
